GO term: dTDP biosynthetic process
Species: Candida tropicalis MYA-3404
Database: Gene Ontology annotations
Description: The chemical reactions and pathways resulting in the formation of dTDP, deoxyribosylthymine diphosphate (2'-deoxyribosylthymine5'-diphosphate).
Identifier: GO:0006233
Synonyms: dTDP anabolism; dTDP biosynthesis; dTDP formation; dTDP synthesis
Parent terms: is a pyrimidine deoxyribonucleoside diphosphate biosynthetic process; is a pyrimidine deoxyribonucleotide biosynthetic process; is a dTDP metabolic process
Aspect: biological process
Evidence codes: IEA electronic annotation

Genes annotated directly (1):
- CTRG_03468 (bifunctional thymidylate/uridylate kinase): acts upstream of or within, IEA
